Gene list: spatial
Species: Homo sapiens
Database: Harmonizome dataset GeneRIF Biological Term Annotations
Set type: biological term
Association: gene-biological term associations from literature-supported statements describing functions of genes
Measurement: association by literature curation

Genes (256):
AATF, ABCB1, ACTC1, ADORA3, AGTR1, AKAP9, ALYREF, AMER1, ANLN, APOA1, APOE, APP, AQP4, ARHGEF11, ARL1, ASTL, AURKB, BACE1, BAIAP2, BCAR1, BCAR3, BDNF, BMP2, BMP7, BTLA,
CACNA1C, CACNA1D, CALCA, CAMK2A, CBL, CBX3, CCND2, CCNT1, CCR2, CD44, CDC42, CDK4, CFLAR, CFTR, CHTOP, CIZ1, CKAP4, CKM, CLDN11, CNR1, CNTF, COL18A1, COMT, CREB1, CRKL,
CRYGD, CSF1R, CSK, CTCF, CTNNB1, CTTNBP2, CYP19A1, CYP21A2, DBH, DDX39B, DLG1, DNMT3A, DRD4, EFNB2, EGF, EID1, EPCAM, EPHA1, EPHA2, ERBB2, ESR1, EZR, F2, F8, FGFR1,
FGFR2, FGFR3, FGFR4, FHOD1, FKBP1A, FLNA, FLOT2, FMR1, FUS, GABBR2, GABRG2, GJA1, GLRA3, GNA11, GOLGB1, GTF2A1, GTF2I, GTF2IRD1, HBB, HBEGF, HCK, HIF1A, HNRNPH1, HNRNPU, HOXA4,
HOXA5, HOXB4, HRAS, HSPA4, HTR2A, HTT, IKBKG, IL11, IL17RD, IL4, ILF2, INS, ITGAM, ITGB2, ITSN2, JUN, KATNA1, KCNA3, KCNA5, KCNE3, KCNJ10, KCNQ1, KCNQ5, KIAA0319, KIF23,
KIF5B, LCK, LCP2, LGR5, LIMK1, LIPC, LIPG, LMNB1, LPL, LRP6, MAN1B1, MAOA, MAP2K1, MAP2K2, MAPK14, MAPK8, MAPT, MATR3, MCF2, MCM7, MCM8, MKI67, MMD, MMD2, MMP9,
MRTFA, MSN, MTOR, NCDN, NETO1, NFKB1, NKX2-1, NOS3, NPM1, NRG1, NRP1, NTN1, NTRK2, NUCLEOLIN, NUDC, NUP214, NXF1, PAQR3, PATJ, PAX6, PDE4D, PDE5A, PDGFD, PDGFRB, PIP5K1A,
PIP5K1C, PKD1, PLAU, PLD2, PLK1, PLPP2, PLPP3, POLR1E, POLR2A, PPP1CA, PPP1R10, PREP, PRKACA, PRKCH, PRNP, PRSS8, PSEN1, PTGS2, PTPRC, RAB34, RAB36, RAB4A, RAB7A, RAC1, RAD51,
RAF1, RAN, RAPGEF1, RAPGEF3, RBM15, RDH5, RDX, RLN3, ROCK2, RPSA, RTN4R, RTRAF, RUNX1, S100B, SENP1, SENP2, SERPINE2, SFTPA2, SGK1, SIAH1, SLC19A1, SLC39A4, SLC6A3, SMAD1, SNCA,
SNX14, SOD2, SOS1, SOX9, SP100, SRC, SST, ST14, STIM2, SYK, TARDBP, TBP, TERF2IP, TERT, TGM2, TLR3, TNF, TNFRSF10A, TNFRSF10B, TNFRSF14, TNK2, TNS1, TOX4, TPPP, UBB,
VWF, WNT4, WNT5A, WWC1, YARS1, ZAP70
